Organism: Xenopus laevis
Source: Gene Ontology annotations
Aspect: biological process
Evidence codes: IEA electronic annotation

Genes annotated directly: acts upstream of or within, IEA (6):
- gphn.L (gephyrin L homeolog)
- agrn.S (agrin S homeolog)
- ptprd.S (protein tyrosine phosphatase receptor type D S homeolog)
- ptprs.S (protein tyrosine phosphatase receptor type S S homeolog)
- ptprd.L (protein tyrosine phosphatase receptor type D L homeolog)
- gphn.S (gephyrin S homeolog)

Further genes annotated to more specific terms (21):
dnaja3.L, dnaja3.S, elfn1.L, elfn1.S, elfn2.L, elfn2.S, ephb1.S, fgf13.L, flrt3.S, mdk.L, mdk.S, musk.S, nlgn2.L, nlgn2.S, nlgn3.L, nlgn3.S, nlgn4x.L, nlgn4x.S, sez6l.S, sez6l2.L, sez6l2.S

GO term: synapse organization
A process that is carried out at the cellular level which results in the assembly, arrangement of constituent parts, or disassembly of a synapse, the junction between a neuron and a target (neuron, muscle, or secretory cell).
Identifier: GO:0050808
Synonyms: synapse organisation
Parent terms: is a cell junction organization
Child terms with annotated genes: synapse assembly (8); neuromuscular junction development (5); synapse maturation (3); postsynapse organization (1); synaptic membrane adhesion (4)
